# isoleucine-tRNA ligase activity

Organism: Homo sapiens
Source: miEAA, miRPathDB GO Molecular function mature

microRNAs (1):
hsa-miR-92b-3p
